Organism: Saccharomyces cerevisiae
Source: YeastCyc, ConsensusPathDB

Genes (11):
- ACO1 (aconitate hydratase ACO1)
- ACO2 (aconitate hydratase ACO2)
- CIT1 (citrate (Si)-synthase CIT1)
- CIT2 (citrate (Si)-synthase CIT2)
- CIT3 (citrate (Si)-synthase CIT3)
- DAL7 (malate synthase DAL7)
- ICL1 (isocitrate lyase 1)
- MDH1 (malate dehydrogenase MDH1)
- MDH2 (malate dehydrogenase MDH2)
- MDH3 (malate dehydrogenase MDH3)
- MLS1 (malate synthase MLS1)

Pathway: glyoxylate cycle
